in utero embryonic development
Homo sapiens, Gene Ontology annotations

The process whose specific outcome is the progression of the embryo in the uterus over time, from formation of the zygote in the oviduct, to birth. An example of this process is found in Mus musculus.

Identifier: GO:0001701
Parent terms: is a chordate embryonic development
Child terms with annotated genes: blastocyst development (20); embryonic placenta development (26)
Aspect: biological process
Evidence codes: IEA electronic annotation; IEP expression pattern; IMP mutant phenotype; ISS sequence or structural similarity; NAS non-traceable author statement

Genes annotated directly (4):
- CHD7 (chromodomain helicase DNA binding protein 7): involved in, IMP PMID:15300250; IEA
- FOXF1 (forkhead box F1): involved in, IMP PMID:19500772
- FUT8 (fucosyltransferase 8): involved in, NAS PMID:11698403
- PTPRR (protein tyrosine phosphatase receptor type R): involved in, IEP PMID:10601328

Genes annotated directly: involved in, IEA (15):
CUL4A, ZNF850, HDAC3, UPB1, ATF2, TAF10, VPS54, NRBP1, CHRD, NBN, IFITM5, COL3A1, SRF, MT-ND4, BAP1

Genes annotated directly: involved in, ISS; IEA (4):
- ADAM10 (ADAM metallopeptidase domain 10)
- HINFP (histone H4 transcription factor)
- ARNT2 (aryl hydrocarbon receptor nuclear translocator 2)
- IGF2 (insulin like growth factor 2)

Genes annotated directly: involved in, ISS (15):
BMP2, FGFR2, FLCN, FOXD3, LIG4, MBNL1, MYH6, PKD1, SOX8, STIL, TGFB3, TGFBR1, VEGFA, WNT7B, ZNF568

Shown not to apply (1):
- EGFL8 (EGF like domain multiple 8): involved in, ISS

Further genes annotated to more specific terms (37):
ACVR1C, ASCL2, BMP5, BMP7, CASP8, CNOT1, CNOT2, CNOT3, E2F7, E2F8, EOMES, FURIN, GCM1, GGNBP2, HAND1, HES1, HEY1, HEY2, HOPX, HORMAD1, NASP, NPM2, NR5A2, PDGFB, PKD2,
PLK4, POU5F1, PRICKLE2, RBPJ, SOX15, TET1, TFAP2C, TFEB, TMED2, WDR74, ZP3, ZPR1
